Gene set: 3-methylglutaconic aciduria type 1 ORPHA:67046
Species: Homo sapiens
Database: Enrichr library Orphanet Augmented 2021
Set type: genes associated with a disease
Resource: http://www.orphadata.org/

Genes (101):
- ACADM (acyl-CoA dehydrogenase medium chain)
- MMUT (methylmalonyl-CoA mutase)
- PARG (poly(ADP-ribose) glycohydrolase)
- AFG3L2 (AFG3 like matrix AAA peptidase subunit 2)
- RNF20 (ring finger protein 20)
- XPA (XPA, DNA damage recognition and repair factor)
- TARS3 (threonyl-tRNA synthetase 3)
- GFM2 (GTP dependent ribosome recycling factor mitochondrial GFM2)
- SESN1 (sestrin 1)
- SUCLA2 (succinate-CoA ligase ADP-forming subunit beta)
- ATE1 (arginyltransferase 1)
- PPM1B (protein phosphatase, Mg2+/Mn2+ dependent 1B)
- UQCRC2 (ubiquinol-cytochrome c reductase core protein 2)
- NT5DC1 (5'-nucleotidase domain containing 1)
- CEP120 (centrosomal protein 120)
- RIDA (reactive intermediate imine deaminase A)
- INTS10 (integrator complex subunit 10)
- CDC37L1 (cell division cycle 37 like 1, HSP90 cochaperone)
- RANBP6 (RAN binding protein 6)
- PCMTD2 (protein-L-isoaspartate (D-aspartate) O-methyltransferase domain containing 2)
- TRAPPC8 (trafficking protein particle complex subunit 8)
- COG3 (component of oligomeric golgi complex 3)
- MICU2 (mitochondrial calcium uptake 2)
- LMBRD1 (LMBR1 domain containing 1)
- TTC21B (tetratricopeptide repeat domain 21B)
- PEX3 (peroxisomal biogenesis factor 3)
- ACADSB (acyl-CoA dehydrogenase short/branched chain)
- HIBADH (3-hydroxyisobutyrate dehydrogenase)
- PCCA (propionyl-CoA carboxylase subunit alpha)
- CASD1 (CAS1 domain sialic acid O acetyltransferase 1)
- ZNF181 (zinc finger protein 181)
- ABCB7 (ATP binding cassette subfamily B member 7)
- EIF4A2 (eukaryotic translation initiation factor 4A2)
- HECTD1 (HECT domain E3 ubiquitin protein ligase 1)
- FAM185A (family with sequence similarity 185 member A)
- UBA5 (ubiquitin like modifier activating enzyme 5)
- PIK3R4 (phosphoinositide-3-kinase regulatory subunit 4)
- OMA1 (OMA1 zinc metallopeptidase)
- FAN1 (FANCD2 and FANCI associated nuclease 1)
- AUH (AU RNA binding methylglutaconyl-CoA hydratase)
- KBTBD3 (kelch repeat and BTB domain containing 3)
- ZNF510 (zinc finger protein 510)
- PCMTD1 (protein-L-isoaspartate (D-aspartate) O-methyltransferase domain containing 1)
- FBXO3 (F-box protein 3)
- ACBD5 (acyl-CoA binding domain containing 5)
- EBAG9 (estrogen receptor binding site associated antigen 9)
- C2CD5 (C2 calcium dependent domain containing 5)
- UFL1 (UFM1 specific ligase 1)
- CAPN7 (calpain 7)
- ITFG1 (integrin alpha FG-GAP repeat containing 1)
- PHF3 (PHD finger protein 3)
- CPEB3 (cytoplasmic polyadenylation element binding protein 3)
- DNAJC19 (DnaJ heat shock protein family (Hsp40) member C19)
- KLHDC2 (kelch domain containing 2)
- MCEE (methylmalonyl-CoA epimerase)
- UBQLN1 (ubiquilin 1)
- HIBCH (3-hydroxyisobutyryl-CoA hydrolase)
- SUCLG2 (succinate-CoA ligase GDP-forming subunit beta)
- KIZ (kizuna centrosomal protein)
- RMND5A (required for meiotic nuclear division 5 homolog A)
- AGGF1 (angiogenic factor with G-patch and FHA domains 1)
- TMEM135 (transmembrane protein 135)
- SCP2 (sterol carrier protein 2)
- ANKRA2 (ankyrin repeat family A member 2)
- ERMP1 (endoplasmic reticulum metallopeptidase 1)
- PDHX (pyruvate dehydrogenase complex component X)
- SEC24B (SEC24 homolog B, COPII component)
- RHOT1 (ras homolog family member T1)
- ETFDH (electron transfer flavoprotein dehydrogenase)
- FBXL4 (F-box and leucine rich repeat protein 4)
- RDH14 (retinol dehydrogenase 14)
- CLPX (caseinolytic mitochondrial matrix peptidase chaperone subunit X)
- BCKDHB (branched chain keto acid dehydrogenase E1 subunit beta)
- VWA8 (von Willebrand factor A domain containing 8)
- UFSP2 (UFM1 specific peptidase 2)
- REV1 (REV1 DNA directed polymerase)
- UBR3 (ubiquitin protein ligase E3 component n-recognin 3)
- HSDL2 (hydroxysteroid dehydrogenase like 2)
- LMBRD2 (LMBR1 domain containing 2)
- NDUFS1 (NADH:ubiquinone oxidoreductase core subunit S1)
- PEX1 (peroxisomal biogenesis factor 1)
- PRMT9 (protein arginine methyltransferase 9)
- GCFC2 (GC-rich sequence DNA-binding factor 2)
- PTPN4 (protein tyrosine phosphatase non-receptor type 4)
- BKGD (beta-keto-L-gulonate decarboxylase)
- VPS36 (vacuolar protein sorting 36 homolog)
- USO1 (USO1 vesicle transport factor)
- ELP1 (elongator acetyltransferase complex subunit 1)
- TRMT1L (tRNA methyltransferase 1L)
- EMC2 (ER membrane protein complex subunit 2)
- ZNF138 (zinc finger protein 138)
- ATPAF1 (ATP synthase mitochondrial F1 complex assembly factor 1)
- TRMT11 (tRNA methyltransferase 11)
- CARNMT1 (carnosine N-methyltransferase 1)
- SETD3 (SET domain containing 3, actin N3(tau)-histidine methyltransferase)
- CLYBL (citramalyl-CoA lyase)
- MTM1 (myotubularin 1)
- ZNF680 (zinc finger protein 680)
- TCAIM (T cell activation inhibitor, mitochondrial)
- WWP1 (WW domain containing E3 ubiquitin protein ligase 1)
- AGL (amylo-alpha-1,6-glucosidase and 4-alpha-glucanotransferase)
